GO term: postsynaptic specialization membrane
Species: Rattus norvegicus
Database: Gene Ontology annotations
Description: The membrane component of the postsynaptic specialization. This is the region of the postsynaptic membrane in which the population of neurotransmitter receptors involved in synaptic transmission are concentrated.
Identifier: GO:0099634
Parent terms: is a synaptic membrane; part of postsynaptic membrane; part of postsynaptic specialization
Child terms with annotated genes: postsynaptic density membrane (167); extrinsic component of postsynaptic specialization membrane (13); postsynaptic specialization membrane of symmetric synapse (1)
Aspect: cellular component
Evidence codes: IBA biological aspect of ancestor; IDA direct assay; IEA electronic annotation; IEP expression pattern; IMP mutant phenotype; ISO sequence orthology

Genes annotated directly (36):
- Cdh10 (cadherin 10): is active in, IDA (part of glutamatergic synapse; part of neocortex) PMID:29030434; IDA (part of GABA-ergic synapse; part of neocortex) PMID:29030434
- Chrna10 (cholinergic receptor nicotinic alpha 10 subunit): is active in, IDA (part of cholinergic synapse; part of cochlea) PMID:18420419; IBA
- Chrna3 (cholinergic receptor nicotinic alpha 3 subunit): is active in, IDA (part of cholinergic synapse; part of superior cervical ganglion) PMID:3380297; ISO
- Chrna4 (cholinergic receptor nicotinic alpha 4 subunit): is active in, IDA (part of cholinergic synapse; part of basal ganglion) PMID:10414976
- Chrna7 (cholinergic receptor nicotinic alpha 7 subunit): is active in, IDA (part of hippocampal formation) PMID:11588172; ISO | located in, IEA
- Chrna9 (cholinergic receptor nicotinic alpha 9 subunit): is active in, IDA (part of cholinergic synapse; part of cochlea) PMID:18420419
- Chrnb1 (cholinergic receptor nicotinic beta 1 subunit): is active in, IBA; IEA; ISO
- Chrnb2 (cholinergic receptor nicotinic beta 2 subunit): is active in, IDA (part of cholinergic synapse; part of superior cervical ganglion) PMID:3380297; IBA; ISO | located in, IEA
- Chrnb4 (cholinergic receptor nicotinic beta 4 subunit): is active in, IBA; ISO
- Chrnd (cholinergic receptor nicotinic delta subunit): is active in, IBA; IEA; ISO
- Chrne (cholinergic receptor nicotinic epsilon subunit): is active in, IBA; ISO
- Chrng (cholinergic receptor nicotinic gamma subunit): is active in, IBA
- Epha7 (Eph receptor A7): is active in, IDA (part of neuromuscular junction) PMID:11414792
- Gabra1 (gamma-aminobutyric acid type A receptor subunit alpha 1): is active in, IDA (part of GABA-ergic synapse; part of hippocampal formation) PMID:21073549; IDA (part of GABA-ergic synapse; part of cerebellum) PMID:8613776; IDA (part of GABA-ergic synapse; part of hippocampal formation) PMID:8876241 | located in, IDA PMID:9464994; IEA
- Gabra2 (gamma-aminobutyric acid type A receptor subunit alpha 2): is active in, IDA (part of GABA-ergic synapse; part of hippocampal formation) PMID:11168550; IDA (part of GABA-ergic synapse; part of hippocampal formation) PMID:21073549; IDA (part of GABA-ergic synapse; part of hippocampal formation) PMID:8876241; ISO | located in, IEA
- Gabra3 (gamma-aminobutyric acid type A receptor subunit alpha 3): is active in, IDA (part of GABA-ergic synapse; part of hypothalamus) PMID:12732237; ISO | located in, IEA
- Gabra4 (gamma-aminobutyric acid type A receptor subunit alpha 4): is active in, IDA (part of GABA-ergic synapse; part of hippocampal formation) PMID:16467523 | located in, IEA
- Gabra5 (gamma-aminobutyric acid type A receptor subunit alpha 5): is active in, IDA (part of GABA-ergic synapse; part of hippocampal formation) PMID:16998906 | located in, IEA
- Gabra6 (gamma-aminobutyric acid type A receptor subunit alpha6): is active in, IDA (part of hippocampal mossy fiber to CA3 synapse) PMID:8613776; IDA (part of GABA-ergic synapse; part of cerebellum) PMID:8613776; IDA (part of cerebellar Golgi cell to granule cell synapse) PMID:8613776 | located in, IDA PMID:9464994; IEA
- Gabrb1 (gamma-aminobutyric acid type A receptor subunit beta1): is active in, IDA (part of GABA-ergic synapse; part of globus pallidus) PMID:15174078
- Gabrb2 (gamma-aminobutyric acid type A receptor subunit beta 2): is active in, IDA (part of glutamatergic synapse; part of globus pallidus) PMID:15174078; IDA (part of GABA-ergic synapse; part of globus pallidus) PMID:15174078; ISO | located in, IDA PMID:9464994
- Gabrb3 (gamma-aminobutyric acid type A receptor subunit beta 3): is active in, IDA (part of GABA-ergic synapse; part of hippocampal formation) PMID:21073549 | located in, IDA PMID:9464994
- Gabrg2 (gamma-aminobutyric acid type A receptor subunit gamma 2): is active in, IDA (part of GABA-ergic synapse; part of globus pallidus) PMID:9014159; IDA (part of GABA-ergic synapse; part of cerebellum) PMID:9014159; IDA (part of GABA-ergic synapse; part of hippocampal formation) PMID:9014159; IDA (part of glutamatergic synapse; part of cerebellum) PMID:9464994; 1 more | located in, IDA PMID:9464994
- Glra1 (glycine receptor, alpha 1): is active in, IDA (part of glycinergic synapse; part of pons) PMID:25339867; IBA
- Glra2 (glycine receptor, alpha 2): is active in, IBA; ISO
- Glra3 (glycine receptor, alpha 3): is active in, IDA (part of glycinergic synapse; part of retina) PMID:22574341; IBA
- Glra4 (glycine receptor alpha 4): is active in, IBA; IEA; ISO
- Glrb (glycine receptor, beta): is active in, IBA
- Haus8l2 (HAUS augmin-like complex, subunit 8 like 2): is active in, IEA
- Htr5a (5-hydroxytryptamine receptor 5A): is active in, IDA (part of spinal cord) PMID:16082681
- Kcnb1 (potassium voltage-gated channel subfamily B member 1): is active in, IDA (part of cholinergic synapse; part of spinal cord) PMID:14608003
- Lrfn3 (leucine rich repeat and fibronectin type III domain containing 3): is active in, IDA (part of cerebellum) PMID:18227064; IDA (part of olfactory bulb) PMID:18227064; IDA (part of hippocampal formation) PMID:18227064
- Nlgn1 (neuroligin 1): is active in, IDA (part of glutamatergic synapse; part of neocortex) PMID:9927700; IBA | located in, IDA (part of hippocampal neuron) PMID:15519238; IDA PMID:19450252
- Nlgn2 (neuroligin 2): is active in, IDA (part of GABA-ergic synapse; part of cerebellum) PMID:15540461; IDA (part of GABA-ergic synapse; part of hippocampal formation) PMID:15540461; IDA (part of GABA-ergic synapse; part of cerebral cortex) PMID:27565350; IMP (part of GABA-ergic synapse; part of cerebral cortex) PMID:27565350; 3 more
- Nlgn3 (neuroligin 3): is active in, IDA (part of glutamatergic synapse; part of hippocampal formation) PMID:17897391; IDA (part of GABA-ergic synapse; part of hippocampal formation) PMID:17897391; IEP (part of glutamatergic synapse; part of hippocampal formation) PMID:17897391; IEP (part of GABA-ergic synapse; part of hippocampal formation) PMID:17897391
- P2rx6 (purinergic receptor P2X 6): is active in, IDA (part of parallel fiber to Purkinje cell synapse) PMID:11160443; IDA (part of glutamatergic synapse; part of hippocampal formation) PMID:11160443

Genes annotated directly: is active in, ISO (5):
- Kcnd2 (potassium voltage-gated channel subfamily D member 2)
- Kcnd3 (potassium voltage-gated channel subfamily D member 3)
- Lrrtm1 (leucine rich repeat transmembrane neuronal 1)
- Shisa7 (shisa family member 7)
- Slitrk3 (SLIT and NTRK-like family, member 3)

Genes annotated directly: is active in, IEA; ISO (5):
- Lrrtm2 (leucine rich repeat transmembrane neuronal 2)
- Slc12a5 (solute carrier family 12 member 5)
- Hspa8 (heat shock protein family A (Hsp70) member 8)
- Chrna1 (cholinergic receptor nicotinic alpha 1 subunit)
- Rapsn (receptor-associated protein of the synapse)

Further genes annotated to more specific terms (165):
Lzts1, Actn2, Lrfn1, Cacng2, Grin1, Scn8a, Lrfn2, Olfm2, Dcc, Lrrtm4, Grin3b, Nectin3, Drd3, Lrrc4c, Csmd2, Igsf21, Prr7, Mdga1, Shisa6, Vangl2, Anp32e, Grm1, Gria1, Grid2, Sorcs3,
Grin2d, Grik4, Grin2c, Adra2c, Mkln1, Asic1, Nrg1, Neo1, Ryk, Cacng4, Oprd1, P2rx4, Sema4f, Prrt2, Dlg2, Lin7b, Iqsec2, Notch2, Pde10a, Lrrc15, Neto1, Tiam1, Ptpro, Grm5, Gria3,
Notch1, Clstn3, Slc16a7, Pacsin1, Grik5, Lrp1, Nptn, Robo2, Cacng3, Gria4, Rnf10, Slc30a1, Adcy1, Lrp8, Vdac1, Tmem240, Cacng5, Ptprt, Cnih2, Chrm1, Prrt1, Slitrk1, Trappc4, Rgs7bp, Rgs9,
Abhd17a, Crhr1, Kcnab2, Grin2b, Iqsec3, Sema4c, Plppr4, Kcnh1, Mpp2, Lrrc4b, Asic2, Igsf11, Dagla, Nrcam, Celsr3, Elfn1, P2rx2, Igsf9, Itga8, Clstn1, Abhd17c, Gpr158, Kcnt1, Ptprz1, Ptprf,
Nptx2, Erbb4, Dgki, Lrrtm3, Clstn2, Kcnk2, Ntm, Lingo2, Scrib, Dlg3, Nsg2, Neto2, Efnb2, Akap9, Adam22, Arc, Gsg1l, Cyth2, Sigmar1, Adgrb3, Efnb3, Grik3, Cacng7, Rtn4, Stx1a,
Grik1, Cacng8, Syndig1, Gria2, Chrm3, Il1rapl1, Lrrc4, Dlg1, Drd5, Olfm1, Lin7a, Elfn2, Abhd17b, Afdn, Dlg4, Chrm4, Lin7c, Tmem108, Lrrc7, Atp2b2, Sorcs1, Lrfn5, Grik2, Slitrk5, Sema4b,
Shisa9, Iqsec1, Grin2a, Lrfn4, Grid1, Sorcs2, Grin3a, Hspb1, Cnksr2, Mdga2, Dgkb, Fgf22, Adra2a, Cacna1c, Ptprs
